Organism: Rattus norvegicus
Source: miEAA, miRBase Seed family mature

microRNAs (1):
rno-miR-652-3p

microRNA set: AUGGCGC
